# TAF2

Organism: Homo sapiens
Source: Harmonizome dataset Pathway Commons Protein-Protein Interactions
Set type: interacting protein
Association: protein-protein associations from low-throughput or high-throughput protein-protein interaction data
Measurement: association by data aggregation

TAF2 RNA polymerase II, TATA box binding protein (TBP)-associated factor, 150kDa. Initiation of transcription by RNA polymerase II requires the activities of more than 70 polypeptides. The protein that coordinates these activities is transcription factor IID (TFIID), which binds to the core promoter to position the polymerase properly, serves as the scaffold for assembly of the remainder of the transcription complex, and acts as a channel for regulatory signals. TFIID is composed of the TATA-binding protein (TBP) and a group of evolutionarily conserved proteins known as TBP-associated factors or TAFs. TAFs may participate in basal transcription, serve as coactivators, function in promoter recognition or modify general transcription factors (GTFs) to facilitate complex assembly and transcription initiation. This gene encodes one of the larger subunits of TFIID that is stably associated with the TFIID complex. It contributes to interactions at and downstream of the transcription initiation site, interactions that help determine transcription complex response to activators. [provided by RefSeq, Jul 2008] (NCBI Entrez Gene Database, 6873)

Genes (463):
H2BC14, SF3B3, EPB41L1, MED19, ACACB, PFDN2, TRRAP, SOX2, CAVIN3, CLEC11A, PIP4K2C, MED29, USP36, WIPF1, TAF4B, AP3D1, PLA2G12A, ZC3H7B, RRM1, SUCLG1, INSM1, FAF2, PITX2, PRG4, TAF6,
TMEM131L, MYO18A, POLR2G, YWHAB, PRP4K, MTRF1, EPC1, TAF1B, CYBA, SMARCA5, TAF15, GPR158, MED31, PSMD2, TNR, PDHA2, MFHAS1, TAF6L, CLNS1A, ADAMTS20, TNPO1, DENND3, AGK, TAF8, DYNLRB1,
ZNF354B, ATM, PCBP2, CTBP1, OTUD4, PHF8, CENPV, BUB1, MED13, EAF1, TUBB6, ING1, RPP30, DDX47, LYAR, HIRA, TAF4, AP4B1, EP400, MED9, BICRA, MED13L, MAX, TUBB3, POLR2J,
AHNAK, CDV3, SERPINH1, PHF20, AFF1, PGD, EIF2B2, POLR2C, DENND6B, MED1, ATAD3A, SCML1, ATP6V1D, CHAF1B, HSPA12A, TRPM1, FLNA, ABRA, MED6, PRKAR1B, MED28, KANK1, SETX, SETD1A, AIFM2,
FZD10, TENM2, MAP3K7, TPP1, SIPA1L3, ISG15, POLR2I, GSK3B, ZFHX3, HNRNPC, PADI2, MED14, ZBTB18, MUC3A, PPA2, HK1, MRTFA, SMTN, CALD1, FASTKD1, OBSCN, YWHAH, TRABD2A, TBP, ARG1,
LGALS7B, DACT1, TAF10, CDC42EP1, RAD50, SACS, PNN, RRP1B, RUNX1, RBM10, RPS15, DCAF1, CCNT1, MUC5AC, POLR2A, TPH1, CDK19, MED15, RAG1, YWHAQ, HSPB1, PHF6, CNOT11, UBTF, DHX15,
PLOD2, EAF2, MED23, WDR26, PLEKHH1, CDK9, CADM1, ABCB1, AP3S1, MAP1A, UQCRFS1, HCFC2, FOSL2, DHX58, KMT2A, TNFRSF18, POLR3A, PTBP1, CDK8, ING2, ACACA, CLSTN1, ZBTB40, FANCM, SEC11C,
KDM5A, POLR2K, CCNC, LOX, SBNO2, UBC, CBFB, ESR1, CFL1, FN1, ANLN, HSD17B4, MED18, TAF5, TDG, UHRF2, KALRN, VANGL1, SCOC, MED25, AHNAK2, CSNK2A1, USP10, ZNF740, AP3M1,
NUMA1, RIMS2, MYO1D, H2AZ1, POP4, DDX51, NCOR2, NPR1, LIMS1, C4A, MLLT3, HOXA10, QPCTL, RALGAPA1, CROCC, TAF13, GABRR1, DPY30, MED21, ELL3, DDB1, POLR2H, SAMD9L, SDF4, SHE,
CNTN5, YAF2, H3-3A, MED17, SNRPD2, RBFOX2, ENY2, AP3B1, BRWD1, PALD1, ARID5B, TXN, SH3RF1, SNRPB, RPL26L1, RUNX2, MED12, TAF9B, C1orf35, CDK5RAP2, RPRD2, KARS1, KDM5B, DPM1, NFIL3,
MRGBP, ZNF586, KIF12, KIF20B, MYC, PDLIM4, TAF5L, RBFA, CKAP4, ACIN1, KLF10, TADA2A, GPATCH8, RPS27L, SRRM2, TMPRSS11A, MED4, EHHADH, SUCLG2, EIF2B4, CACNA1G, TAF3, DIP2B, MED11, DNAH8,
ZRANB2, CSNK2A2, MED12L, HOXB5, POLR2L, FOXC2, YWHAG, ZC3H18, OPHN1, IGF2BP2, PRMT5, ERP44, LGALS1, SIRT1, H3-4, POLR2E, ST6GALNAC6, MAGEB10, TAF12, HADHB, ELL, POLR2D, ABCA9, ERBIN, MED20,
CEP55, CYP2U1, NPTX2, CCM2L, PRRC2A, SNX19, TNS2, SLC25A10, IL16, TRAK1, ZZEF1, WDFY3, TADA3, MAP7D1, ARID4B, PPIP5K2, TUBA4A, MED27, MAST4, SRRM1, MCM4, PKM, PLA2G4A, RAB11FIP5, EPB41L2,
POLG, KAT2B, LCN12, FAM117B, GTF3C4, TAF7, TEX2, PIP4K2B, ITGAL, SYNE1, SPATA31H1, MED7, RANBP9, RBM39, CCNT2, CTR9, KIAA0319, NCOR1, ELL2, XYLT1, NRDC, CSNK2B, MIDEAS, MAGI1, ETV6,
SQOR, POLR2B, ETV3, DNAJB12, TBL2, DKC1, GEMIN5, FRMD6, PRR11, KAT2A, E2F1, DYNC1LI1, SNRPF, MCTP2, MAP3K5, KCNG3, TERF1, RPS16, TAF9, CWC27, ABCA1, PML, CSF1, CALCOCO2, YWHAE,
ARFGAP1, PSMC1, NPC1L1, FZR1, SEM1, IMMT, DYNLL1, MED26, TRAP1, FRMPD4, MED8, MCF2L2, PDS5B, MAP3K1, ATP5F1C, FERMT3, ATP5PO, CHD1, POLR2F, EPB41L3, IL1B, H1-1, RPS21, PPP2R3B, MED16,
GFPT1, LUZP1, SDHA, SMC6, AJAP1, CDC26, MRPL14, KANK2, UBA52, ALPK3, ADNP, ZNF541, GID8, PIP4K2A, PREX2, MIB1, LRP1B, SMYD4, CSMD2, UBA1, ZNF703, MED10, BAHCC1, ACTC1, H2AC4,
TAF1, MATN4, CFAP91, CNOT4, LBX2, NAV3, SAP18, CPSF2, NOMO2, JUN, TUFM, XKRX, BPTF, NUP98, CWC22, DUSP15, NAF1, TAF11, USP48, ZNF106, CEP170, RPS2, WDR77, ELAVL1, RFX7,
TERF2, AGPAT1, RNPS1, DIRAS2, SHANK2, SUPT3H, EXOSC1, NAIP, PSMA3, DDX24, ELFN1, SGO2, BRD10

Link: http://www.ncbi.nlm.nih.gov/gene/6873
